Organism: Homo sapiens
Source: Harmonizome dataset HPO Gene-Disease Associations
Set type: phenotype
Association: gene-phenotype associations by mapping disease genes to disease phenotypes
Measurement: association by data aggregation

Genes (426):
PLA2G6, AP4M1, CCT5, CRLF1, IFIH1, PEX13, GBA1, ERCC6, CHL1, HDAC8, BCKDHA, FUCA1, PQBP1, NDUFS3, MLC1, GFAP, ERCC1, NDE1, NDUFS7, NAGA, SLC6A5, MCCC1, REEP2, RAB3GAP1, LBR,
SERAC1, TERT, MCOLN1, MRE11, POLR3A, SLC33A1, ERCC2, XPA, KANK1, GFM1, PFN1, MLH1, CYP27A1, CDKL5, NDUFAF4, ANK3, SMC1A, DKC1, OGDH, AASS, TUFM, KIF5A, ALG11, PEX5, NDUFS4,
MTPAP, RTTN, STAMBP, B4GALNT1, CSF1R, TREX1, PLP1, DOCK6, SCN2A, NSUN2, NDUFS6, GLRB, EIF2AK3, GBE1, MARS2, MFN2, PAH, GCH1, NIPBL, TUBG1, PCCA, CLP1, GTF2I, FOXRED1, POMT1,
CNTN4, NPC1, PEX16, L2HGDH, SEPSECS, VRK1, SPTBN2, GLYCTK, ARG1, AP1S2, GM2A, STXBP1, HTT, ARHGAP31, CTC1, GTF2IRD1, NDUFB3, EIF2B5, ABCC8, NDUFB9, FTL, CRBN, KCNQ3, MTRFR, LIAS,
CYB5R3, ZFYVE26, PDHX, RARS2, GJC2, WDR45, GBA2, VPS53, MCCC2, WASHC5, NDUFV1, SLC25A12, DYNC1H1, SUCLA2, NT5C2, NDUFAF6, HEPACAM, PSAP, COX10, ATXN2, TIMM8A, ARX, LIMK1, LMNB1, NDUFAF1,
CP, GALC, ZC4H2, KCNT1, FUS, NOTCH3, NDUFA2, PAX1, FTO, DDHD1, AP4E1, CYP2U1, EZH2, KIF1A, ADGRG1, TECPR2, SDHA, RPGRIP1L, TAF2, COASY, PEX12, VAMP1, RNU4ATAC, EARS2, ADSL,
CLIC2, NUBPL, NIPA1, TOR1A, ZNF335, LORICRIN, DDC, PRF1, TMEM67, BRAF, NPC2, ABHD12, FMR1, EXOSC3, SPR, CTSD, SLC2A1, SPG11, KIF2A, ATXN8, MOCS1, KCNQ2, GAN, GPHN, BAZ1B,
HSD17B4, HLCS, PLCB1, ALG3, PEX26, DCX, HPRT1, TPI1, TUBA1A, SETBP1, CACNA1D, TYROBP, PEX6, FLNA, AP4S1, RANBP2, PEX3, WASHC4, ATP6AP2, ASNS, FKRP, NALCN, DHCR7, EIF2B3, ATP13A2,
MSH2, DDHD2, BCKDHB, DARS2, B3GALNT2, C19orf12, NAA10, MOCS2, MRPS22, ERCC5, SLC25A19, FA2H, ATXN3, SURF1, PANK2, FOXG1, GSS, LARGE1, PEX7, WWOX, PCCB, SUOX, SPTAN1, RNASEH2B, ATM,
OCLN, GMPPB, ACTA1, NUP62, NDUFV2, SLC6A8, TTR, EOGT, ZNF592, RNASET2, RTN2, POMGNT1, AP5Z1, AARS2, PEX10, RAD21, PNP, MED17, PEX14, TP53, NDUFAF2, PDHA1, MECP2, NSD1, TREM2,
DMPK, GJA1, NEXMIF, DNMT1, NDP, SOX10, AIMP1, RAB27A, KIF1C, ARNT2, RBPJ, PRRT2, ANG, SIX3, SLC17A5, FKTN, ATL1, NDUFA12, SPG7, SIGMAR1, RETREG1, BCS1L, COL4A1, WDR62, COL4A2,
KCNA1, RNASEH2A, PEX1, SPG21, NDUFA9, NDUFS1, OPHN1, ATXN7, FIG4, CLCF1, PAFAH1B1, ATRX, TTPA, NDUFA1, EYA1, GLB1, COX15, L1CAM, PEX19, NDUFS8, BTD, HTRA1, ABCD1, RFC2, BSCL2,
AMPD2, HSPG2, RAD50, ALDH3A2, ATXN1, NDUFS2, ELOVL4, PEX11B, TUBGCP6, AFG3L2, CASK, EMX2, OPA3, EDNRB, ZFYVE27, KDM5C, JAM3, SOX2, SHH, SPART, HSD17B10, MTO1, ACP2, TTC19, SPAST,
SLC25A22, TSEN54, NDUFA10, ADCY5, NDUFA11, TINF2, VPS37A, ALS2, GCDH, SMPD1, GLRA1, DPYD, ATP7A, KIF5C, PRNP, PHGDH, PEX2, RAB18, SACS, AP4B1, TPK1, RTEL1, SAMHD1, SMC3, MYO5A,
SLC6A19, AGA, PSAT1, AUH, SIL1, NTNG1, PMS2, CC2D2A, POLG, SLC6A3, EIF2B4, RAB3GAP2, MSH6, DHCR24, CLIP2, DBT, ARHGEF9, RPIA, ADAR, ERF, QDPR, BICD2, SDHAF1, CTNNB1, SLC30A10,
PPT1, TARS2, IDUA, RPS6KA3, EIF2B1, ELN, ACOX1, FBXO7, SUMF1, TARDBP, LYST, ROGDI, CHMP1A, ATXN8OS, ITM2B, TBC1D20, PNPLA6, TUBB4A, NOTCH1, SLC2A3, TUBB3, LYRM7, PAX3, SLC16A2, TBL2,
PSEN1, KIF11, DARS1, PCBD1, GAD1, ARSA, POLA1, AMACR, EIF2B2, MAN2B1, IKBKG, NDUFAF5, GAMT, POMT2, SCN4A, SOD1, HSPD1, RNASEH2C, ERLIN2, CYP7B1, SLC25A15, NDUFAF3, REEP1, STUB1, ARID1B,
ASPA

Set: hypertonia
A condition in which there is increased muscle tone so that arms or legs, for example, are stiff and difficult to move. (Human Phenotype Ontology, HP_0001276)
Link: http://compbio.charite.de/hpoweb/showterm?id=HP:0001276
